Cell type: Mature neuronal, Undefined
Species: Homo sapiens
Database: CellMarker 2.0
Cell Ontology: CL:1001582
Papers: Neuronal impact of patient-specific aberrant NRXN1α splicing. Nature genetics 2019 (PMID 31784728)
Tissue: Undefined
Condition: normal

Marker genes (3):
- MAP2 (microtubule associated protein 2): experiment (PMID 31784728)
- MAPT (microtubule associated protein tau): experiment (PMID 31784728)
- TUBB3 (tubulin beta 3 class III): experiment (PMID 31784728)
